GO term: omega-hydroxyceramide biosynthetic process
Species: Homo sapiens
Database: Gene Ontology annotations
Description: The chemical reactions and pathways resulting in the formation of omega-hydroxyceramide/acylceramide.
Identifier: GO:0106342
Parent terms: is a ceramide biosynthetic process
Aspect: biological process
Evidence codes: IBA biological aspect of ancestor; IEA electronic annotation; IMP mutant phenotype

Genes annotated directly (1):
- PNPLA1 (patatin like domain 1, omega-hydroxyceramide transacylase): involved in, IMP PMID:28248318; IBA; IEA
